GO term: regulation of translational fidelity
Species: Bos taurus
Database: Gene Ontology annotations
Description: Any process that modulates the ability of the translational apparatus to interpret the genetic code.
Identifier: GO:0006450
Synonyms: regulation of translational accuracy
Parent terms: is a regulation of biological quality
Child terms with annotated genes: aminoacyl-tRNA metabolism involved in translational fidelity (12); regulation of cytoplasmic translational fidelity (1)
Aspect: biological process
Evidence codes: IBA biological aspect of ancestor; IEA electronic annotation

Genes annotated directly (4):
- AARSD1 (alanyl-tRNA synthetase domain containing 1): involved in, IBA
- DNAJC2 (DnaJ heat shock protein family (Hsp40) member C2): involved in, IEA
- GATC (glutamyl-tRNA amidotransferase subunit C): involved in, IEA
- YRDC (yrdC N6-threonylcarbamoyltransferase domain containing): involved in, IBA

Further genes annotated to more specific terms (11):
AARS1, DTD2, VARS2, VARS1, PRORSD1, E1BF78, DTD1, IARS2, LARS2, LARS1, IARS1
